Organism: Xenopus laevis
Source: Gene Ontology annotations
Aspect: molecular function
Evidence codes: IEA electronic annotation

Genes annotated directly: enables, IEA (16):
LOC108705066, epha10.L, epha2.L, epha2.S, ephb4.S, epha3.S, ephb1.L, ephb3.S, epha4.L, ephb4.L, ephb3.L, epha4.S, ephb1.S, epha7.S, epha3.L, epha7.L

GO term: ephrin receptor activity
Combining with an ephrin receptor ligand to initiate a change in cell activity.
Identifier: GO:0005003
Synonyms: Eph receptor activity
Parent terms: is a transmembrane receptor protein tyrosine kinase activity
Child terms with annotated genes: GPI-linked ephrin receptor activity (2); transmembrane-ephrin receptor activity (3)
